Disease: acrofacial dysostosis Cincinnati type
Species: Caenorhabditis elegans
Database: Alliance of Genome Resources disease annotations
Description: An acrofacial dysostosis characterized by a spectrum of mandibulofacial dysostosis phenotypes, such as cleft palate, micrognathia, malar flattening, microcephaly and, in some cases, extrafacial skeletal defects. It is that has material basis in heterozygous mutation in the POLR1A gene on chromosome 2p11.
Identifier: DOID:0060353
Synonyms: AFDCIN; Cincinnati type of acrofacial dysostosis
Parent terms: is a autosomal dominant disease; is a acrofacial dysostosis; is a Mandibulofacial Dysostosis
Evidence codes: IEA electronic annotation

Associated genes (1):
- rpoa-1 (DNA-directed RNA polymerase I subunit RPA1;DNA-directed RNA polymerase subunit): implicated via orthology, IEA based on POLR1A (Hsa)
